Organism: Homo sapiens
Source: Harmonizome dataset NURSA Protein Complexes
Set type: protein complex
Association: protein-protein complex associations by identification of protein in complex recovered using IP-MS
Measurement: protein complex by immuno-precipitation followed by mass spectrometry

Genes (96):
MAD1L1, TUBA1C, RBM26, DSP, LRP8, MAP2, PARP1, NAT10, TUBB4B, DDX21, KIF23, TUBA4A, RACGAP1, LMNA, MLX, WRNIP1, PTBP3, DLST, UBB, HNRNPU, GAPDH, TLR1, LYZ, EEF1A1, MTREX,
TRIP13, RFC1, DLAT, BAG6, EFTUD2, GET4, POLDIP3, PCBP2, HSPA1L, PRPF19, UBQLN1, GTF2I, BNIP2, FLNA, EXOSC9, HNRNPM, MKI67, NUMA1, DDB1, PDHX, CCAR2, HSPB1, CDC5L, SYNE2, PRKCSH,
NUCLEOLIN, RPL7, CCDC7, NDRG1, KPNB1, VIM, TRIM21, RUVBL2, CLCF1, NOP2, HNRNPK, TOP2B, TOP2A, MATR3, EXOSC10, TUBB, STON2, PCBP1, GAR1, HSPA1A, UBL4A, HSP90AB1, DDX60L, TUBB3, RBBP4,
ABCB4, RBM25, ASAP2, SMARCA1, METTL3, PCMT1, DBT, HSPA8, RPLP0, DDX17, DDX5, RBM39, ZNF608, HSPA6, NCF2, RPS4X, DDX39A, JUP, GANAB, SRSF7, HSPA5

Gene set: BL9431 (C7orf20)
